GOBP_RESPONSE_TO_FORSKOLIN
Mus musculus, MSigDB 2026.2.Mm, GO biological process

response to forskolin

Exact source: GO:1904321

Members (33):
- Mir466b-3 (microRNA 466b-3)
- Fos (Fos proto-oncogene, AP-1 transcription factor subunit)
- Mir466b-1 (microRNA 466b-1)
- Fdx2 (ferredoxin 2)
- Mir466p (microRNA 466p)
- Fdx1 (ferredoxin 1)
- Adcy2 (adenylate cyclase 2)
- Jund (jun D proto-oncogene, AP-1 transcription factor subunit)
- Slc5a5 (solute carrier family 5 (sodium iodide symporter), member 5)
- Adcy5 (adenylate cyclase 5)
- Epha5 (Eph receptor A5)
- Mir466e (microRNA 466e)
- Rap1a (Rap1a member of RAS oncogene family)
- Adcy3 (adenylate cyclase 3)
- Hdac8 (histone deacetylase 8)
- Mir466c-1 (microRNA 466c-1)
- Mir466b-2 (microRNA 466b-2)
- Adcy1 (adenylate cyclase 1)
- Ptger3 (prostaglandin E receptor 3 (subtype EP3))
- Jun (Jun proto-oncogene, AP-1 transcription factor subunit)
- Mir342 (microRNA 342)
- Rap1b (RAS related protein 1b)
- Adcy6 (adenylate cyclase 6)
- Ahr (aryl-hydrocarbon receptor)
- Adcy8 (adenylate cyclase 8)
- Hrh3 (histamine receptor H3)
- Creb1 (cAMP responsive element binding protein 1)
- Mir466 (microRNA 466)
- Efna5 (ephrin A5)
- Cftr (CF transmembrane conductance regulator)
- Akr1c18 (aldo-keto reductase family 1, member C18)
- Mir466b-8 (microRNA 466b-8)
- Gnai1 (G protein subunit alpha i1)
